Organism: Danio rerio
Source: FishEnrichr library GO Biological Process 2018
Set type: genes annotated to a Gene Ontology biological process

Genes (27):
- sema6d (semaphorin 6D)
- sema4ga (sema domain, immunoglobulin domain (Ig), transmembrane domain (TM) and short cytoplasmic domain, (semaphorin) 4Ga)
- sema6cb (semaphorin 6Cb)
- sema3b (sema domain, immunoglobulin domain (Ig), short basic domain, secreted, (semaphorin) 3B)
- sema3gb (sema domain, immunoglobulin domain (Ig), short basic domain, secreted, (semaphorin) 3Gb)
- sema3c (sema domain, immunoglobulin domain (Ig), short basic domain, secreted, (semaphorin) 3C)
- sema3fa (sema domain, immunoglobulin domain (Ig), short basic domain, secreted, (semaphorin) 3Fa)
- si:dkey-49n23
- sema7a (semaphorin 7A (JohnMiltonHagen blood group))
- sema3h (sema domain, immunoglobulin domain (Ig), short basic domain, secreted, (semaphorin) 3H)
- sema4c (sema domain, immunoglobulin domain (Ig), transmembrane domain (TM) and short cytoplasmic domain, (semaphorin) 4C)
- sema6bb (sema domain, transmembrane domain (TM), and cytoplasmic domain, (semaphorin) 6Bb)
- sema4d (sema domain, immunoglobulin domain (Ig), transmembrane domain (TM) and short cytoplasmic domain, (semaphorin) 4D)
- si:ch211-129c21
- sema4e (semaphorin 4e)
- sema3g (semaphorin 3G)
- sema3e (sema domain, immunoglobulin domain (Ig), short basic domain, secreted, (semaphorin) 3E)
- sema4gb (sema domain, immunoglobulin domain (Ig), transmembrane domain (TM) and short cytoplasmic domain, (semaphorin) 4Gb)
- sema3ga (sema domain, immunoglobulin domain (Ig), short basic domain, secreted, (semaphorin) 3Ga)
- sema4ba (sema domain, immunoglobulin domain (Ig), transmembrane domain (TM) and short cytoplasmic domain, (semaphorin) 4Ba)
- sema3d (sema domain, immunoglobulin domain (Ig), short basic domain, secreted, (semaphorin) 3D)
- si:ch211-113g11
- sema4bb (sema domain, immunoglobulin domain (Ig), transmembrane domain (TM) and short cytoplasmic domain, (semaphorin) 4Bb)
- sema3ab (sema domain, immunoglobulin domain (Ig), short basic domain, secreted, (semaphorin) 3Ab)
- sema4ab (sema domain, immunoglobulin domain (Ig), transmembrane domain (TM) and short cytoplasmic domain, (semaphorin) 4Ab)
- sema3aa (sema domain, immunoglobulin domain (Ig), short basic domain, secreted, (semaphorin) 3Aa)
- sema3fb (sema domain, immunoglobulin domain (Ig), short basic domain, secreted, (semaphorin) 3Fb)

Set: negative chemotaxis (GO:0050919)
